Benzo(a)pyrene
Homo sapiens, Harmonizome dataset CTD Gene-Chemical Interactions

An ortho- and peri-fused polycyclic arene consisting of five fused benzene rings. (Chemical Entities of Biological Interest Ontology, CHEBI_29865)

Link: http://ctdbase.org/detail.go?type=chem&acc=D001564
Set type: chemical
Association: gene-chemical associations by manual literature curation
Measurement: association by literature curation

Genes (361):
GCLM GSK3B CDK2 CD86 DPYSL3 PRKDC PRDX2 ATM WNT5A HNRNPC NOS3 MYC CXCR5 BRCA1 CBR1 ARNT PCNA RAF1 KRAS SULT1A1 MYL6 FOXO1 MAP2K1 KRT10 EPAS1
DAPK3 PPM1D KRT8 STAT1 MAP2 ERCC5 G6PD CD59 MAPK1 KLK3 HPRT1 MDM2 HSP90AB1 MFGE8 HRAS BID NCF1 CLSPN KRT20 MAPK8 IL2RA TNFSF10 ALDH9A1 HDAC1 PRDX1
LASP1 CSF1R BCL2L1 DFFA CDK4 PSMB10 IRS1 HSD3B1 U2AF2 HIF1A AHR TCF3 SOD2 UBA52 CDC25A CHEK1 GSTM3 GSTA1 IFNG HNRNPD ABCC2 SF3B4 PMAIP1 ERCC1 NAT1
NSFL1C IL6 MET CAPG GNMT CDK1 NFE2L2 JUND CYP2S1 RAPGEF3 RNF2 MAPK14 MSH2 LPP PTGES2 DDB2 PSME4 FOXO3 KRT18 FLNC MCM7 TAF15 HNRNPK LGALS3 GLO1
NFKBIA PPIA KRT14 MAP3K1 IL1B MYOG MAPK3 EPHX1 BUB3 CCNB1 CIAPIN1 RELA PSME3 CCL1 RANBP1 GJA1 GSR CYP17A1 UGT2A1 HSPA4 GSTA2 ACTB ESR1 SPI1 CYP11A1
FLOT1 CD40LG CDKN1A GRB2 SDC1 GLOD4 SRF MSH6 KEAP1 FAS ENO1 CDKN2A FGF9 CRK ANXA5 PPARG RARB H6PD IDH3A SDHA CAT TUFM NR1I2 CA3 PLEC
LMNB1 UGT1A8 BCL2 EGFR AKR1C1 TNFRSF8 XPA VDR IGF1R CCND1 ICAM1 SP1 PRPH ATF4 MSMB UGT1A4 PCBP2 AR GAPDH TFAM NFKB1 SOD1 CYB5A BIRC5 TP73
PSMC5 MYH11 HNRNPA2B1 HMGCR KDM1A AKR1B1 RXRA H2AX CYCS CCNA2 PGAM1 BAD NOS2 NRF1 CASP3 EHHADH IL10 HNRNPH3 ALDOA PRPF31 CGB3 CCNE1 CYP1B1 FASLG FAH
JUN FOXO4 HK2 PFN2 CTSB CYP1A1 UGT1A6 RB1 RPA1 ARG1 CCL5 RARA KRT7 MAGEA1 CYP21A2 HNRNPL RDX GCG AKR1C2 GSK3A TUBA1C HSPA5 EGF BDNF UGT1A7
CD83 HSPA1A GRIN2A CXCR4 CASP2 PPARA ADRB2 CYP3A4 GMPS ACO1 POLB CREB1 MCL1 PPIB CXCL8 S100A6 CYP24A1 VEGFA ITGAV MVP EGR1 UQCRFS1 GSTP1 GSTM2 SRM
VCP VIM COPS8 TWIST1 CYP1A2 TNF H4C16 PSMC4 LHB FCAR MLANA PTGS2 RPA2 ACHE CASP7 DHFR MPO MAP2K4 FOS TREX1 PIGA ARHGDIA ITGB3 STAR ABCG2
AGR2 SYT1 PSMC2 SEPTIN9 GLUD1 ANP32A HGF GSTM1 ABCB6 SP4 CYP2E1 POLG MAP2K2 RAN CASP8 NAV1 PSMA6 LGALS1 VSNL1 TMPO DNMT1 ALB CORO1C LMNA GSTO1
RPRD1B PARP1 KRT19 CFL1 H3-4 CYP19A1 SULT1A3 ATF2 HNMT E2F1 CEBPA XPC WNT1 CLOCK CEACAM5 ENO2 FGF2 HSPB1 PSMB9 ETFB CASP6 CDKN1B PHGDH CA9 HSF1
CDH1 AKT1 PSMC3 NR3C1 PSMB4 NME1 TPM4 UGT1A1 MMP1 MMP9 MAPK9 ITK EPHX2 POR RUVBL1 CSF2 BAX DMD ELANE UGT1A9 APOA1 CRYZ NPC1 UGT1A10 TP53
BBC3 STAT3 HNRNPR ERCC2 CASP9 IL11 UGDH UBE2N NQO1 TPO SRPK1
